Organism: Homo sapiens
Source: ChEA3 tissue library, hematopoietic
Content: genes co-expressed with the factor in samples of this tissue

Co-expressed genes (300):
ATP5MC2, NDUFA11, APRT, NDUFB6, RPL23A, RPS19, SNU13, HINT1, RPS14, AC024592.12, TPRKB, BEX3, RPAIN, RP11-640N20.1, MRPL57, ATP5PO, CD320, NOP10, GSTP1, RPL21, CUTA, ABRACL, NDUFB8, NDUFB11, RP11-408E5.8,
CLPTM1LP1, OCIAD2, RPL15, SMIM26, NHP2, OSTC, PSMB3, AP000563.2, ROMO1, COMMD6, NDUFA13, COX6A1, RP11-471L13.3, RPL18A, IGKJ2, RPL3, BANF1, SNRPD2, GNG5, RPS25, AC103564.6, RPL7, ATP5F1C, SPAG7, ATP5MC1,
SRP14, KRTCAP2, C11orf58, SNAPC3, ATP5MJ, IRF4, PSMB10, RPL36, COX7A2, COA3, ECH1, CNPY2, COX4I1, BACC1, DAD1, SF3B5, HECTD1, TTC21A, MAIP1, UXT, RPS18, IGKJ1, TMBIM4, LRRC75A, SF3B6,
PEBP1, LSM7, TOMM22, CU104787.1, NSMCE1, FXYD5, PTRHD1, NAA38, ATP6V1G1, TIMM13, PSMB6, LAMTOR5, RAMAC, TSFM, ICAM2, TXN2, ITPA, RXRG, RPL34, UBE2L6, RPL36AL, RBIS, H3P6, THYN1, RP11-572P18.1,
SNRPC, RP11-345J4.5, COX6C, GMFG, ATP6V1F, NDUFS8, TMA7, COX14, RP11-57A19.4, COXFA4, SLC25A6, LAMTOR1, HRNR, SEM1, RPS13, TPI1, PHPT1, SERPINB6, RP6-166C19.22, OSBPL9P5, RP11-598D12.2, UQCR10, SEC61B, MIF, FAM30C,
NDUFB7, HAUS6P2, NDUFAF3, AC135999.2, CST9LP1, SNRPN, NDUFS4, PDCD6, CASQ2, MRPL16, MRPL45, UBE2Q2, DCXR, NEDD8, COX5B, KRTAP12-4, RNASEH2A, RP11-629B11.4, LRRC34, HSD17B11, LSM10, TMEM258, ESD, SELENOH, NDUFA1,
SYF2, GTF3C6, KRTAP2-1, MRPS7, SPCS2, MED28P1, PSME1, OR10G5P, FABP5, SKP1, HRK, TPMTP3, MRPL36, IGLJ1, PFDN5, TIMM17B, MYG1, RPL41, SS18L2, SMIM24, HOPX, PDE6G, TSTD1, PSMA2, CHCHD5,
EAF2, SATB1, RPS27A, COQ8B, WDR83OS, INKA1, SNRPF, SPCS1, RP11-640N20.9, MT-CYB, UBXN1, TMEM35B, METTL5, ZNF776, OST4, EIF6, RP4-800M22.2, KLK15, PSMB1, RPL36A, ATP5MK, HOATZ, PAIP2, SRP9, COX6B1,
TECR, CD52, AL590763.16, RPS3A, VAMP8, SLC25A5, ABCB7, HDDC3, RPS3, TRMT112, NDUFA12, ITM2A, RP11-106D4.3, C19orf53, BBLN, SERF2, PPA2, TMEM179B, ERGIC3, ATP5MG, CIAO2A, MRPS12, EXOSC8, MGST2, MCMDC2,
PQBP1, ZNF189, IFT25, ANAPC11, TMEM126A, PSMB7, PSMC4, LDHB, UBE2N, SMIM30, CKS2, BOLA2, GOLIM4, NME2, EIF4EBP3, TMEM14B, ELOB, DNAJC19, RPL29, MYL12B, FMC1, SUMO2, NDUFS5, GTF2A2, POLR2F,
TXN, NDUFC2-KCTD14, SERPING1, ARL2, CTB-164L20.1, CUEDC2, TOMM5, RPS3AP26, PDCD5, NAA20, RPS26, MRPS24, COPS9, WFDC8, HSBP1, SMN1, SNRPE, GPX4, LSM6, RBM8A, TRAPPC1, MRPS21, E2F5, VAMP5, TMA16,
RPS3AP6, MAGED2, PSMD4, RPLP1, ATP5ME, SAP18, AKR1A1, POMP, TMEM150A, NUTF2, IFITM3, RTL4, SSBP1, ERCC1, RPS5, SPINK2, ARMC6, PFDN1, CYTL1, CSNK2B, FIBP, SCHIP1, IMMT, NDUFA8, CASP6

Transcription factor: HMGN3 (high mobility group nucleosomal binding domain 3)
